Set: PMC4666900 F1
Species: Homo sapiens
Database: Enrichr library PFOCR Pathways 2023
Study: PMC4666900
Set type: genes read from a pathway figure of a published paper
Resource: https://pfocr.wikipathways.org/

Genes (25):
APC, AR, CD28, CD4, ELK1, FOS, IFNAR2, IFNG, IL10, IL1A, IL1B, IL2, IL3, IL4, IL5, IL6, IL6R, IRF3, JAK2, LCK, MTOR, STAT1, STAT3, STAT4, TNF
